GO term: nucleoside triphosphate biosynthetic process
Species: Aspergillus nidulans FGSC A4
Database: Gene Ontology annotations
Description: The chemical reactions and pathways resulting in the formation of a nucleoside triphosphate, a compound consisting of a nucleobase linked to a deoxyribose or ribose sugar esterified with triphosphate on the sugar.
Identifier: GO:0009142
Synonyms: nucleoside triphosphate anabolism; nucleoside triphosphate biosynthesis; nucleoside triphosphate formation; nucleoside triphosphate synthesis
Parent terms: is a biosynthetic process; is a nucleoside triphosphate metabolic process
Child terms with annotated genes: GTP biosynthetic process (1); UTP biosynthetic process (1); CTP biosynthetic process (2); ATP biosynthetic process (21)
Aspect: biological process
Evidence codes: IBA biological aspect of ancestor; IDA direct assay; IEA electronic annotation

Genes annotated directly (2):
- ANIA_00259 (adenylate kinase ADK2): involved in, IBA
- swoH: involved in, IBA; IEA | acts upstream of or within, IDA PMID:14665452

Further genes annotated to more specific terms (22):
- ANIA_04927 (ATP synthase subunit H)
- ANIA_10047 (uncharacterized protein)
- ANIA_00252 (F1F0 ATP synthase subunit gamma)
- ANIA_11543 (ATP19 family protein)
- ANIA_00490 (putative CTP synthase)
- ANIA_00943 (F1F0 ATP synthase subunit g)
- ANIA_06287 (F1F0 ATP synthase subunit 5)
- ANIA_10626 (F0F1 ATP synthase subunit alpha)
- ANIA_10032 (F1F0 ATP synthase subunit delta)
- atp8
- ANIA_06631 (F1F0 ATP synthase subunit d)
- atp9
- ANIA_11444 (F1F0 ATP synthase subunit i)
- atp4 (F1F0 ATP synthase subunit 4)
- ANID_20010 (ATP synthase subunit 6)
- ANIA_11303 (ATP synthase subunit e)
- ANID_20004 (hypothetical protein)
- ANID_20017 (ATP synthase subunit 9)
- ANIA_02315 (F1F0 ATP synthase subunit beta)
- ANIA_11565 (F1F0 ATP synthase subunit f)
- ANIA_11499 (ATP synthase subunit epsilon family protein)
- ANIA_01523 (F1F0 ATP synthase subunit alpha)
